# ZNF414 (zinc finger protein 414)

Organism: Homo sapiens
Source: ChEA3, ARCHS4 co-expression library
Content: the 300 genes whose expression follows the factor's most closely across public RNA-seq samples

Co-expressed genes (300):
KLLN, EMX2, RPSAP48, SHOX, PLEKHA3, BCDIN3D, GDPGP1, PDGFA, HMGN1P14, PCDHB1, GPR85, DAW1, RNF150, SULT1A1, RAB12, KCNJ2, ZNF688, MARVELD2, PGBD4, HS3ST1, MTHFD2P1, RPS6KA6, HTATSF1P1, BROX, USP27X,
SPATA4, RPL23AP48, LRRC37A, SCUBE1, SLC60A2P1, PLD5, DCUN1D3, BTBD7P1, SCAND2P, GPR35, TNFSF13B, LPIN3, BTN3A2, RPS3AP46, NEUROD2, CACNA1A, BPNT1, NABP1, NOG, PCDHA5, SUZ12P1, CEP43, ZNF66, ALG14, VRK3,
LRTM1, ZSWIM1, SLITRK5, PTGIR, DNASE1, RPGRIP1, ZNF302, ARID3A, LYPD4, IRF2BPL, ZNG1C, ZNF557, CDKL1, HNRNPA1P54, CNNM2, SENP2, ADRB1, TRIM72, MYO10, PPARA, GMFB, FAM124A, SFI1, PCNX2, NIFKP4,
KCNJ3, UBTFL9, AHDC1, MYO3B, GPM6A, RAD52, AFMID, HEPACAM, CADM1, RBM22P2, NTNG1, CNR2, PDZD7, PDE11A, ERCC4, SLITRK4, RHD, ZNF26, TRIM41, UBTFL11, MORC2, TFAP4, SPATA17, MARVELD3, TIMM50,
WNT3, ZBTB20, ZNF333, POU2F3, SLC25A48, MARCKSL1P2, KCNJ15, RPS2P45, DNAJB5P1, FADS3, GPLD1, PITX1, CPEB1, LIPH, PHC3, SCLY, NOVA2, ZNF578, TTC39C, CELF5, PPIL6, SLC25A45, DPPA4, LIN52, PPM1N,
RPLP0P2, DNMT3A, ZNF320, USP8, RNASEH2B, PKNOX2, NEUROD1, FOXP1, TTC28, MOGAT3, NEGR1, CD47, SLITRK2, OR7E126P, RNF122, NPFFR1, TBC1D7, ZBTB8A, APOOL, RAD54L2, MEMO1, SAMD12, BAP1, ZNF70, PIAS2,
NDUFV3, FAM184B, RREB1, ZC2HC1C, GPATCH2, LMOD3, ZBTB8B, NEK8, ZC3H8, WIPF2, DPP6, CCNI2, MIXL1, SERAC1, CA5A, AP1M1, LCMT2, FBXO33, PAQR7, OSBPL6, MIX23, CEP41, IGHD1-1, IGHD1-14, IGHD1-20,
IGHD1-26, IGHD1-7, IGHD1OR15-1A, IGHD1OR15-1B, IGHD2-21, IGHD4-11, IGHD4-17, IGHD4-23, IGHD4-4, IGHD4OR15-4A, IGHD4OR15-4B, IGHD5-12, IGHD5-18, IGHD5-24, IGHD5-5, IGHD5OR15-5A, IGHD5OR15-5B, IGHD6-13, IGHD6-19, IGHD6-25, IGHD6-6, IGHD7-27, IGHVIII-22-2, TRBD1, TRDD1,
TRDD2, TRDD3, NMTRS-TGA3-1, GBP1P1, TRIM60P10Y, ELOCP4, MON1B, TRIM13, IGHD3OR15-3A, IGHD3OR15-3B, TSPY21P, ELOCP13, KRTAP5-14P, FKBP9P1, GJD2, EFR3B, YWHAEP2, RSRC1, TSPY16P, PPIAL4G, IGHD2OR15-2A, IGHD2OR15-2B, MECOM, MTND3P3, MAFF,
MYO15A, ELOCP9, U2AF1L4, CDY8P, LRAT, VDAC1P8, H2BC26, FAM107A, TLCD2, STPG1, FGF18, SYT14, CRB1, CELF4, MTND3P20, SDC3, KRTAP5-4, MAS1, PCDHGA6, SLC2A4, FOXD2, STK33P1, MTCYBP18, ZNF891, COMMD4,
SCRG1, MAGED4, TTC7B, ZNF969P, USF1, BMPR1B, ATAD3C, EEF1A1P31, IGKV2D-36, RGS16, APOBEC3D, EMP2, RILPL1, ELOCP10, ELOCP34, NUGGC, SRSF4, S1PR2, TSLIG1, ANKS4B, EYA1, XPNPEP3, ZNF527, CACNA1D, FGF8,
CHST5, ZNHIT1, PCDHGA10, MEIOC, ZYG11A, MTCO1P2, FBXL17, RHOXF2B, MAVS, SSH1, BCL10, METTL2A, ONECUT3, GABBR2, CRIPTOP1, SYAP1, SINHCAFP3, H4C15, MORN3, BRK1P2, CNTLN, FBXO48, USP9YP24, CYCSP35, NAALADL2
